Set: cell proliferation involved in metanephros development
Species: Homo sapiens
Database: Harmonizome dataset GO Biological Process Annotations 2015
Description: The multiplication or reproduction of cells, resulting in the expansion of the population in the metanephros. (Gene Ontology, GO_0072203)
Link: http://amigo.geneontology.org/amigo/term/GO:0072203
Set type: biological process

Genes (8):
BMP7, GPC3, OSR1, PDGFB, PDGFRB, PTCH1, SHH, STAT1
